KMT2B (lysine methyltransferase 2B) (part 7 of 8)
Homo sapiens, GTRD 20.06

Method: at least one ChIP-seq meta-cluster of the factor in the promoter, -1000 to +100 bp from the transcription start site

Bound genes, continued:
TOMM5, CABLES2, PTPN21, GJC2, AC019254.1, AC087623.1, AL359979.1, MGP, CCN2, ZNF317, COQ9, ZNF391, AKAP9, NOS2P4, AC127496.2, ASB16-AS1, ZNF83, AC114488.3, FAT2, SYNPO2L-AS1, TRIM67, TYW3, CORIN, MEMO1, PRR13,
PRAME-AS, RTL8B, BAIAP2, HHATL, TMEM74B, OR10K2, CBLL1, MGAT1, MYEF2, AC079075.1, ABRAXAS1, ASTN2, OR8I1P, RIPOR1, LINC02289, ITGB2-AS1, ATG7, AL360091.2, TIRAP, MIR3155A, AL157786.1, TRAF3, FLNB-AS1, CENPQ, SGTA,
CEBPA-DT, COL25A1, LOC124902769, APBA1, RGS14, YEATS4, NXF1, TAGLN, IDI1, ENSG00000266304, ZEB2, LYRM7, ARHGAP42-AS1, ENSG00000266575, NIFK-AS1, TRMT6, ENSG00000267642, PSMA6, PKP2, NPLOC4, AC009063.3, WDR87, ENSG00000273137, HK3, TPST2,
RUSC2, ENSG00000271380, ENSG00000283619, CD160, KLK8, NDUFS3, AL162574.1, LOC100420899, ENSG00000240063, ZNF608, AC134043.2, SF3B6, TBC1D30, HMMR, RNU6-898P, ZNF799, MIR4733HG, NUDT15, ENSG00000279068, NT5C3A, SSU72, TSHZ2, MIS18BP1, INTS14, ZNF586,
LOC100422399, HMGB1, MSH2, RMRP, GXYLT2, WASF1, AC099524.1, CYTH2, SDHB, SLC39A14, PRUNE1, CCDC28B, C19orf48P, AL121672.3, PRKAB2, PHYH, LINC00870, CYP19A1, FIG4, TDRP, DCST2, CIMAP3, RPP38-DT, UBE2Q2, ENSG00000282980,
ENSG00000282682, PLCB3, ENSG00000277324, RHOV, C2, PARVG, KLHL21, FLYWCH2, PHF20, TNFRSF17, PCMTD2, KANTR, ZNF140, AGL, Z98884.1, ISLR2, RAF1, Z97205.2, RANBP3, PRKAR2A, XIRP1, BCCIP, C3orf52, AL049651.2, PRELID3B,
NDUFB5, LITAF, PAK4, GOLPH3L, DPM1, ENSG00000250339, C16orf46-AS1, REPS1, AL121612.1, AL365436.2, EPG5, ENSG00000280537, ZNF211, SLC35F5, RNU1-142P, MIR584, PACRGL, ENSG00000260148, MIR4670, WDR33, LEPROT, KATNBL1P5, AC009812.1, MBL3P, HSPA2-AS1,
DSC2, PTAR1, ENSG00000251508, PHF19, E2F5, ENSG00000253269, ENSG00000232824, MED12L, PRDM7, RND2, RHOB, MTX2, ALG1L10P, LINC01191, NPPB, ENTPD3-AS1, CS, RASSF8-AS1, VMAC, HOXD1, ENSG00000249673, FIRRM, FLNB, ZC3H12A, RNF125,
DKFZP434A062, TIAL1, PURB, RNASE4, AGT, ZNF658, PLEKHA5, SELENOH, SMIM10L2A, RALY, AC020922.4, ANXA3, STK40, IRF4, BTN1A1, UTP20, SPX, AJUBA, LOXHD1, NUF2, ENSG00000278324, NUDT14, RPL23AP75, ENSG00000228175, ENSG00000256128,
LGI3, FOXJ2, PRKG2, MEIOC, ENSG00000263620, FNBP1L, ERAP2, TMEM184B, MMUT, PITHD1, OAZ3, LOC105371430, TPTEP1, AJ003147.2, CFH, AP005901.2, SGTB, RNF10, AL162311.3, AP001269.4, BRF2, ING1, LZIC, ENSG00000230428, SRARP,
RNF216P1, PAQR9, DNMT3B, LINC01460, AVEN, TBC1D15, HOXB2, TRIR, RPS7P1, ARPC4-TTLL3, SATB1, ACACA, MIR760, HDGF, SIRPG-AS1, AC011840.3, RNU4-18P, DPH2, AL357033.1, EBI3, RNA5SP22, SLC25A19, LPCAT3, TIMCC, FLRT3,
EN2, ENSG00000267507, IPO9, Z82244.2, ATRAID, AC074044.1, BNIP3, FAIM, GABPB1, ENSG00000275942, CKS2, SMG7-AS1, GOLGA2, SLC7A10, ENSG00000174680, USF3, ADNP2, HEY2, OBSCN, NUB1, MIR3921, LINC02029, RAMP2, TEAD4, ZNF603P,
CSNK2A1, MARK1, ZNF792, IFT25, TENM3, MLEC, LOC105377134, ENSG00000243766, KHNYN, PHOSPHO1, BBLN, TARDBP, FAM193A, ENSG00000206145, MOSPD1, MCTS2, TBC1D8, FXYD2, AC015802.5, PBRM1, AP000864.1, ENSG00000196741, PLPPR3, TERB2, MUL1,
AC020659.2, AC087741.1, MIR3936HG, ENSG00000256077, AC055811.3, VPS4A, MT-TA, ENSG00000279853, TMPRSS3, ENSG00000253266, DENND6A, ETV5, IGLV11-55, ENSG00000246851, ENSG00000255105, RPS17P6, LINC01762, PILRA, ANKRD6, ENSG00000255093, MIS12, ENSG00000259498, JMY, SAILR, ENSG00000186369,
ZNF250, KLC4, RPL7P3, AC008686.1, WASL-DT, MT-TQ, COL4A6, TRBV12-2, UAP1, HSD17B12, ZFP37, CYP7B1, CATSPERE, NUCB1, PDZD9, NHERF1, TRMT2A, OTUD4, ANKRD34B, LINC02412, ENSG00000267228, NUP37, GEMIN6, PPARA, PC,
PHTF1, STUB1, PHC3, ENSG00000236018, MBL1P, PRKAB1-AS1, RND3, SLC29A1, ETFDH, GMNN, LINC01585, TMEM18, ENSG00000231547, AP001025.1, ZNF273, KRTAP4-9, P2RY8, MAP3K14, ZNF112, SLC68A1, ENSG00000236318, KC877392.1, AC104393.1, CSF2RA, GBP1,
GOLGA6L2, ENSG00000267282, AC010319.5, SFXN1, LENG9, AF111167.1, C22orf42, FARP1, AC011462.2, CFAP61, STAB1, ANO9, CDKN1A, HERPUD1, ENSG00000166272, ASAH1, ATP6V1H, USP14, AL109976.1, PPM1L, CLDN2, AC093702.1, TOMM22, BCDIN3D-AS1, RNU4-66P,
ENSG00000278924, ENSG00000250962, TMEM219, FAM171A1, SH3TC1, LIMK2, ENSG00000225650, ZNF736, ENSG00000251249, CCR3, ACCS, FKBP1A, LINC01016, TRDJ1, ENSG00000280530, MIR4300HG, SPTLC1, SETD1B, SGCA, LOC124902629, YRDC, RNU6-1306P, RIMOC1, ENSG00000278013, RALGPS2,
TLE1, ENSG00000236200, WWC2-AS2, HLA-DQB1, PXN, IL18RAP, GNPDA1, RNU6-1281P, SLC35G1, C19orf53, GTSF1, PECAM1, ALKBH5, TAP1, FXYD6-AS1, RAD52, SNX13, RMDN2, PAFAH1B1, STX8, CHRAC1, NETO2, AL353803.4, AC008622.2, SUGCT,
MAT2B, EFHC1, NDUFAF8, FCRL1, EXOSC3, ZHX2, GOLGB1, ENSG00000255663, ENSG00000236643, CT66, ALDH1A3-AS1, LOC124900430, FAM149B1, DHRS4L1, EPHA3, THAP7-AS1, ACVRL1, USP3-AS1, ENSG00000256164, SNHG1, IMMP1L, KRT23, OSBPL6, MIR4716, ISYNA1,
PARD6B, ZNG1B, CTDSP2, SLC35F1, RGS2, CDC42BPG, ENSG00000279619, S100A8, NEDD8-MDP1, DDX52, UCN2, PDHA1, ENSG00000280400, ENSG00000260103, MIR3926-2, SMIM20, EHMT1, MRS2, ENGASE, METTL5, USP33, NABP1, LOC124903916, SP1, ONECUT2,
ZCRB1, PPCS, IL17D, AK9, ENSG00000255059, ANKMY2, ENSG00000262962, MIR153-1, NACC2, CAD, ACSL5, ARHGAP33, NIP7, DLGAP5, ZNF443, CERCAM, LINC00968, ENSG00000259564, LINC01362, PLK4, PCSK6, NFATC3, MEX3A, HMGCS1, HECW1,
C1QTNF12, LOC105379109, CEBPG, ARFIP1, HSP90AB1, DCAF12, LOC124900476, ANK1, AL033528.2, SOX17, NTF4, SEC61G, SYBU, CAMK1G, FCRL3-AS1, AC092687.2, EML2-AS1, CSNK1E, ENSG00000260519, ENSG00000241907, MCTS1, RPL23AP21, ZNF655, PTPRA, SRR,
RPIA, AC092119.3, ENSG00000260774, BBS10, ENSG00000227799, TSPAN6, SNHG7, CES3, ARRB2, ZNF106, C9orf40, SIRPB2, SULT1A2, LINC01426, SEC61A1, CLSPN, AMOTL2, CLVS1, ENSG00000267059, ENSG00000272192, PIN1-DT, CHTOP, VCP, C8orf74, CFAP58,
ENSG00000215296, RDH13, OSBPL9, RUNDC3B, MIR6070, LAG3, RNA5SP390, ENSG00000238058, ENSG00000278752, CIRBP, TIAL1P1, RAB27B, LINC02432, MTCO3P21, ITIH1, AC026620.1, ENSG00000243385, AC005307.1, SNTG2-AS1, GPR176-DT, ZBTB11-AS1, TNS3, TMEM161A, CXCL11, CHML,
LARS2, AC117394.2, AL133387.1, TMEM234, MKRN2, RAP1GDS1, TM4SF4, FLNC-AS1, AL136131.3, FBXO41, TRAM1L1, EBNA1BP2, ATP10A, MINDY2-DT, NUP43, BPTF, GLRA1, SNX29P2, RPS25P10, TRAJ38, LOC124903523, ZNF677, BCL2, AVPR1B, AP1G1,
CATIP, UBR1, MAST4, AL021408.1, STRIP2, CNOT3, ZDHHC16, AC024267.5, MELTF, NUAK1, GSDME, USP44, ENSG00000273961, DNASE1L1, HEBP1, KLHL25P1, AC092168.1, PSMA3, ATP13A1, ARL8A, RNA5SP152, PFDN1, ZCWPW2, BFSP1, AC022535.1,
TTLL11, MIR6821, ENSG00000268061, PRDM6-AS1, ABTB1, CYP24A1, PLLP, ENSG00000237054, ENSG00000232409, RTL8A, NSL1, RAPGEF1, RBIS, FZD2, RBM25, TRPS1, GPR157, ENSG00000277782, SNORA77, ZNF311, MTNAP1, UCHL5, DSTYK, TKFC, CLN6,
ENSG00000258728, ABCG1, RPL37P9, AC004257.1, POU6F2-AS1, ENSG00000248092, CUTC, ZNRD2, AC020551.1, NKAIN1, TMEM53, COXFA4L3, SLC1A1, GIMAP1-GIMAP5, VPS18, KLKP1, KCNH2, YKT6, AC067750.1, RSBN1, SYN3, SLC4A8-AS1, ATP5MF-PTCD1, RNF6, SF3A1,
INO80, SOX2, MIR200CHG, MIR4777, ANKS6, ADM2, SLC22A11, GBA2, AKAP2, THUMPD2, MSLN, DGKH, ZSCAN5A-AS1, ENSG00000225446, NCALD, SPAG17, AC005523.1, ALS2CL, XXYLT1-AS1, MIR942, DEUP1, PCNX1, ZNF823, AFG3L2, ENSG00000279212,
AFF4, JMJD4, ZC3H15, GRTP1, C12orf57, CD72, ATP6V1C1, NKX3-2, SYN1, HMGB2, CPSF6, GSK3B-DT, ENSG00000215483, CDC42EP2, TM9SF3, ANKRD13B, ENSG00000231799, PSMB8-AS1, ENSG00000255872, CCND3, ENSG00000234688, EPM2A-DT, MED28, RGS6, ENSG00000260450,
ASXL1, HSP90AA1, SLCO4A1, AL160006.1, LNCATV, ENSG00000258552, NBPF12, TIMM23, PNN, MIR4799, MPHOSPH8, KCTD12, TIAM1-AS1, FOXJ3, MRGPRG-AS1, AKNAD1, CCZ1, WDR44, DIS3L, GFPT1, RHCG, LINC02124, PITRM1, SBK2, CMTM5,
LINC01134, MEN1, C5AR2, SAXO6, RNU6-855P, DGKA, ENPP4, INO80D, TBC1D8B, TMEM176B, SHE, ALDH3A2, CXCL3, AL596244.1, STX17, TMEM129, CFDP1, AC015819.2, AC093072.1, ATG10, SLC29A3, OSBPL5, CMTR1, MAP2K5-DT, TRAJ55,
ENSG00000228737, AC068987.2, TTC12, AC010336.3, B4GAT1-DT, COL7A1, AGPS, ZNF239, SND1, NAT14, PPP1R14A, GATB, NRDC, LMX1B, BMPR1B, TUFM, ZNF778-DT, DDX11L2, ENSG00000272741, SNORD115-20, ENSG00000283269, NFYC, MRPL24, SLC45A4, ENSG00000258741,
TDRKH-AS1, RNU6-821P, KU-MEL-3, TGM1, TMCO4, GALM, MFAP5, ZNF763, ENSG00000253887, ZNF432, JPT1, SLC49A3, DBF4, ZNF81, SYF2P1, CHMP4A, AL358613.2, FJX1, TRMU, ZNF501, AL031714.1, LOC124903670, ENSG00000236540, LRRTM4-AS1, ACTG1,
DHX58, ZNF468, ALG1L2, ZPLD2P, GAL3ST4, DONSON, TBC1D22A, ATRNL1, ROM1, NR2F6, C16orf82, CYP3A5, IGLV7-43, C19orf47, LOC100420879, AKAP5, ENHO, LINC00964, REV3L, BEX1, HTT-AS, ENSG00000178734, GAS2L3, LRIG2, CDK11A,
ENSG00000266373, C2orf92, SERPINB9, FBXO48, OR6P1, SNORA57, DYNC1I2, CBX3P2, ANGPTL2, AC022144.1, LINC02090, C12orf60, PIK3C2A, FIBP, ARHGEF12, TRIM16L, ECE1, RNA5SP31, TCOF1, MED19, DRC9, AC008894.1, ODF2L, ENSG00000273272, CDAN1,
CTU1, LRRC40, WIPF1, FAM86B3P, ILF3, HCCAT5, BCAN-AS2, P3H2, AC112907.3, PIGF, ATP6V1F, MIR3154, RIN3, RBPMS, NBN, ENSG00000231991, SNORA78, DNAH17, ENSG00000224311, SMCR8, NT5E, ADAMTS7P4, DUS1L, SPAG8, AC051619.6,
PDXK, HMGCR, TMEM253, NIPAL3, TLL2, ENSG00000227671, PKD1P6, C16orf54, RALGAPA1, RBM17, S100A10, LOC646665, AC020658.5, ENSG00000257433, MAP3K7, SALL4, REL, FUT3, TNFRSF10D, EFNA1, ZNF699, E2F6, ENSG00000227710, AC012363.1, HRK,
ENSG00000267426, TENT5C-DT, WWP1, PRPF3, LEMD2, ZFTRAF1, RN7SKP115, PLEKHG4, MIR4295, MIR4655, IFNGR1, AC012307.1, CPLANE2, MIR375, PPP3CA-DT, CNOT10, CENPB, ZNF565, ENSG00000279069, ERVK3-1, SSU72-AS1, MIR1470, EIF5A2, POLDIP3, PSORS1C1,
COPE, AC134312.6, GPR65, PGGT1B, SIGLEC17P, ENSG00000278404, SP9, ZNF667-AS1, WDR26, CAMKMT, CMBL, SLC35D3, G3BP2, CRTC2, DARS1, CCDC93, STOX2, IKZF2, LILRB3, ZNF831, C1S, COG2, CINP, MBNL1, AC008063.2,
RPL18A, TSNARE1, KXD1, SH2D3C, POU3F1, ENSG00000204637, SPATA4, HEPH, AAR2, CD36, DAZAP2, ARHGEF10, AC093620.1, ALDH3B1, TLE4, UBE2N, CACNB4, ENSG00000259161, AC073842.1, ENSG00000248909, NUDT10, ATP1A2, NKILA, ENSG00000226338, LOC102723971,
AC008115.3, IRF2-DT, DPM2, COBLL1, HRH2, AC110058.1, ENSG00000256861, SGPL1, TRIM13, RNU6-901P, NPEPPSP1, MCF2L, FAM237A, SHLD3, ADH1A, TFAP2A, ABCC11, PPIAP68, KATNB1, RUNX3, RGSL1, ZFAND1, ADRA2A, DIP2A, ENAH,
IL1A, CPT1A, ZNF853, TDRD7, Z93241.1, ENSG00000261080, NSUN6, GTSF1L, RHOH, EFNA3, ANAPC15, PUS3, SCRT2, HHATL-AS1, ENSG00000231884, LOC124903956, FAM218A, AC087393.2, ENSG00000245322, CNKSR3, GLIS2-AS1, HSPA1B, FNBP4, CLASP2, FGF18,
ZNF524, AL117379.1, LECT2, ZNF544, ENSG00000224167, AL031710.2, TSLIG3C, ENSG00000242180, STRIP1, WFS1, ENSG00000253348, RHBDL1, USP3, STK10, HLCS-AS1, PLXNA4, PSMB1, NAA80, MROH5, MMGT1, PGAP2, ADRA2B, KAT6B, C8orf58, HAVCR1,
IRF1, SULT2B1, GREB1L-DT, ARHGAP24, NQO2, AKR1E2, UFSP2, TTC28, HRCT1, TRIM52, RUFY4, LINC01111, ENSG00000263212, AC093677.2, BHLHE23, SOCS7, LRCH3, SOCS4, NEDD4L, NANP, HAUS6, AC099811.1, SH3BGR, MGME1, RN7SL774P,
SPACA9, ENSG00000270273, MTF1, PACRG-AS1, AKR1C1, EYA3, NPM3, AC010327.5, TEFM, SEPTIN7P9, ENSG00000106540, ENSG00000250900, SYP, PDHX, GDE1, ENSG00000230866, DOCK3, RN7SL371P, RBM27, GRPEL1, LEPR, MAGT1, ENSG00000261067, ENSG00000231441, NR2F2,
PHF21B, ACKR2, CCDC192, S100A2, FRMD3, MRAS, PRELID1, TRIM69, DISP2, LINC03040, TSLIG2, ENSG00000231150, CDK2AP1, RNU6-441P, PRDM10-DT, SPRED3, LOC124904671, ABHD12B, HSPA4L, ENSG00000270874, SERPINA12, PLA2G2D, RPL32P23, TM2D1, SLC35A5,
PSMC3, ARFGAP3, KDSR, AC079414.3, KAZALD1-DT, MIR320C1, AC002384.1, TECPR1, NOLC1, DENND1C, DNM1, MAP3K15, ENSG00000270982, MCOLN1, MRPS17, PEX5L-AS2, LRRTM4, NOMO1, PNMA2, PLCH1, NECTIN3, ISCA2, AC243547.2, AL132801.1, DNPH1,
EXOSC5, PEX26, PHLDB3, ZNF514, ALDH1A1, DCUN1D5, ENSG00000237004, LINS1, AC113398.2, SLA, ZNF451, ABCC12, TIPARP, AC004839.2, EHF, LINC00528, GALNT11, ENSG00000267335, CES1, ENSG00000255606, ZNF347, SMIM2-AS1, CDK3, ZSCAN29, ENSG00000207922,
DAB1, ETV4, DGAT2-DT, SIGLEC8, ENSG00000270243, DNLZ, AC006058.3, PHLDA3, CD83P1, TRIM33, IL12RB1, PNMT, SRP9, SP2, ENSG00000251484, LRRC61, LIPC, ENSG00000271918, TGFBR3, MIR2113HG, LINC01895, ENSG00000261208, ENSG00000277968, MIR5684, RFX5,
TBC1D9, ENSG00000272195, LRRC8B, PIGL, NUDT13, HLA-DPA1, LIF-AS1, TENT5A, CENPT, SYNE3-AS1, MAX, SCAT2, ONECUT3, TRAV33, DTX3L, NAGA, OR10AA1P, THYN1, IGSF9, PRODHLP, LOC100287498, COMMD5, HNRNPH1, ENSG00000228956, TAS2R4,
CSNK1A1, SUPT3H, EIF2AK2, GAS1RR, MIR570, EDEM3, TMEM209, TLNRD1, ZNF680, LOC105369885, QRFP, MIR155HG, LOC105375826, ODR4, PPIL1, SHLD1, ENSG00000226773, PRR5L, AC009630.3, AL731537.2, LOC102723305, LIMD2, FARSB, GPBP1, TRIM41,
RNU6-329P, C1RL, AC004069.1, ENSG00000275674, VPS51, H2BC9, GALNT18, LOC124900375, PET100, TSEN15, ENSG00000237259, PNP, ENSG00000267952, DIXDC1, LOC124900193, SH2D7, ENSG00000270269, DYNLL1, LINC03064, ENSG00000237107, TMEM221, TCTA, ENSG00000223559, ENSG00000269139, MAPRE3,
ENSG00000258790, LRRC57, UROS, ENSG00000257507, SMARCAD1, THOP1, TXNDC11, TSPAN32, UBE2L5, ENSG00000249421, SF3B4, THSD1, ZFYVE1, ZC2HC1A, ENSG00000250968, DRAP1, UTP25, FBXL19, RBBP5, AL513122.2, TATDN1, ENSG00000241095, SNORA50C, PKMYT1, FABP5P5,
PSMD14, ZFP3-DT, AL133243.1, EVI2A, RGS19, NUDT19P4, NUP35, DSEL-AS1, DDN, ENSG00000270024, ABCA6, MIX23, MTO1, YY1, SFXN3, CLDN3, HSD3B7, FAM149A, ELL2, VLDLR-AS1, GRWD1, BKGD, ENSG00000261730, MARCHF11-AS1, MIER2,
TMEM150C, KIF11, ENSG00000227110, COL8A1, CCNL2, ZNF598, PRKAG2, AL033381.2, EEF2KMT, LINC02168, AL034374.1, ANTXR1, GGA3, RGL3, OTULINL, ZNF271P, RUSF1-DT, ARHGEF39, RSPH1, ENSG00000270469, AL022724.2, MIR132, RNU7-70P, USP22, IL21R,
ENSG00000255136, IPMK, CASZ1, OR10J6P, FBXL14, KIAA1217, CCDC7, AC233266.2, SULF1, TRMT9B, CSGALNACT2, ENSG00000280351, NSA2, ENSG00000283251, IL17C, AC064807.3, TMED7-TICAM2, ITM2B, PAM16, ZNF221, ENSG00000205105, COL6A2, PPP2R3B, NALCN, DCTN6,
STARD9, ENSG00000232354, AL031587.4, COBL, IL2RA, NSUN3, GTF2H5, INTS11, UTP23, AGBL2, AC010319.3, NFATC1, UQCRFS1-DT, THOC3, RHOBTB1, ATR, RNA5SP243, ENSG00000260488, TNFRSF14, ENSG00000278334, BLTP3A, RBMS3-AS3, ENSG00000230204, GUCY1A2, SERPINF1,
AC009148.1, CENPX, NBPF11, NDC80, GAD1, RANBP9, DOK7, AC068385.1, ENTR1, AC005154.3, KNDC1, HECTD2, KLF3, CYB5R1, TRPM6, CFAP184, DBNDD2, LINC02506, ENSG00000232504, ENSG00000268133, ENSG00000243024, HAO2, WNT1, RNASEH2C, RN7SL391P,
AC091045.1, BX539320.1, MYO1G, COPS4, AL390816.2, MED1, PIDD1, LINC01775, LINC02731, AL391262.1, COX5A, EHD1, PVT1, ZMYM4, RNU6-1331P, MN1, ENSG00000151327, ENSG00000258971, DDHD2, ENSG00000259160, HNRNPR, MIR4428, TAFAZZIN, FOXP2, STRN,
HSD17B3, CAMK2N1, LINC03011, PLS1, UQCRQ, TTC5, MAFA, PLA2G4E-AS1, IVNS1ABP, IGF1R, ENSG00000269800, TANC2, RPS18, TBC1D16, MIR4306, HMGB3P29, HMGB3P22, NPY6R, ZC3H8, MOGAT3, C4orf33, CAND1, FICD, LOC101929470, HS6ST1,
BRD7P2, LRP4-AS1, TMEM87A, GPNMB, KMT2A, ENSG00000279183, PSMG2, ZFAND3, ENSG00000253438, LINC00222, ENSG00000277502, EXOC6B, ENSG00000231369, GSN, CSAD, BTN3A1, PARK7, AC137590.2, OOEP-AS1, ENSG00000228076, TTC4, PRPS2, TRAPPC4, AC084809.1, DCAF5,
RPL30, SMAD4, LOC124901449, B3GALT2, ENSG00000268804, GPR155, IGKV3OR22-2, L3MBTL4, SLC5A4, MARCHF2, GGN, DHRS9, AC009495.3, SNORD65, EIF3D, UBE2S, DACT3-AS1, KLHDC4, CTSO, AMT, MT-TL1, GINM1, C2CD5, RNU6-826P, ZNF154,
CNR2, UBXN6, ZNF888, AC005606.2, ALS2, CUTA, AC100835.1, ATAD3B, PPP6C, MARK4, ENSG00000260081, MAP3K9, CRADD, ENSG00000272662, AC010735.2, CTSV, NODAL, LOC645266, PRDM15, RNF39, ENSG00000228953, WWC2, PMP2, RNF166, ENSG00000140650,
ATP6V1G1, NMD3, AC016700.3, ENSG00000247199, KIF23, SYT1, HGS, EZH2, ENSG00000237126, RNA5SP18, VPS37B, IRF3, SIRT3, ENSG00000260000, OVOS2P, SPATA1, HMGN1P17, ENSG00000271119, Telomerase-vert, AC092435.1, HLA-B, DOLPP1, ENSG00000255726, CAPN15, SLC30A9,
DHRS4-AS1, LOC101927908, TTYH3, CSNK1G2, PLBD2, NDUFA11, ENSG00000273270, SC5D, AC012313.7, LINC02213, DPYD, FMR1-AS1, MCL1, IDH3G, ENSG00000270090, CFAP91, HIST1H3C, TRAK2, TNFAIP2, RNF4, KIF13A, WNT6, ARL8B, STX3, ENSG00000261094,
TFAM, PLPPR5, MIR3945HG, RNU7-26P, ENSG00000267280, USP25, SPOPL, VWA5A, QDPR, LOC101927575, HOXA10-HOXA9, SLC25A14, ARMC1, ENSG00000261761, ENSG00000224080, BFSP2, ZMYND12, PTS, EXOC3L2, LBH, LINC01587, LRRC4C, ZNF491, INTS2, NGEF,
RPUSD4, MYL12-AS1, AL049775.2, TBC1D3P7, TMEM87B, DNAJC3, PCSK6-AS1, DDX11L17, IFT56, FABP5P3, ENSG00000250600, ENSG00000272523, LINC00471, DHRS4L2, RASAL1, SATB2, ENSG00000235924, C6orf118, ENSG00000276116, B3GNT5, ENSG00000254860, ENSG00000272259, RNU1-6P, ENSG00000242162, C5orf22,
VAC14, ACER2, ORC4, TSPAN33, ANXA2R-AS1, AL449266.1, C1QTNF2, MRPL45, DNAH5-AS1, LOC124904242, NAT10, RWDD2A, CCNB1IP1, TMEM120A, NUDT16L2P, NXPE3, SIL1, FLYWCH1, OS9, SUGT1P4-STRA6LP-CCDC180, AC008738.1, ETNK1-DT, ACIN1, CACNA2D4, AC011933.4,
IFIT3, MC1R, ENSG00000280062, ENSG00000232546, PTPRJ, PKNOX1, RN7SL454P, MYL12B, ENSG00000283580, MIR4519, MARCHF8, PTTG1IP, CISD3, RTP3, LINC01095, ENSG00000230611, ANXA9, HES1, PYM1, AC135782.3, AC108134.2, AC011466.1, XRCC1, SACK1A, PDZD2,
EPHB3, ENSG00000213946, ADGRL3, TRPM2, ENSG00000279025, TRIM62, ENSG00000224614, ENSG00000267618, UNC5C, CARD9, AC137834.2, FBXO25, ZNF513, JAK3, NBPF19, DDHD1-DT, SCOC, YARS1, VEGFC, FAM43A, CFAP144, NTRK3, USP19, ENSG00000226853, AC012676.3,
NOL9, TBK1, GUCD1, LOC100129589, ENSG00000157306, PAN3, CALD1, ACTR3, SMARCA4, YPEL4, ENSG00000237074, ACAP1, LRRC37A6P, ENSG00000225806, TARS1, LINC01012, CNTN2, NTNG1, RIC8B, RAB5B, UBQLN2, TMEM120B, LINC00240, MOV10L1, PPP1R1C,
FASTKD4, ENSG00000268267, SRGAP2, KCTD7, AC114730.1, TTC16, BAMBI, AL135818.1, ENSG00000260031, R3HDM4, TMEM14B-DT, GAS6, ANKRD20A3P, EBAG9, LINC01537, NCR3, AC091820.2, MIR200B, USP2-AS1, TMEM39A, ZNF225, ENSG00000235513, ENSG00000279827, KCNQ3, GAPDH,
TP53INP1, FERMT1, CLEC4A, STYXL1, MDFI, AC005342.1, SPATA6L, PUS7L, SCARNA17, OSBPL8, HOXD3, MIA3, ENSG00000229815, LRRC45, SYS1, FANCM, PIGA, TSC22D2, ENSG00000267518, SHROOM3, KLF13, ACTG1P25, MAN2A2, PGAP4, LTBP1,
AP005262.2, NOP14, GPR141, NIPSNAP3A, CNBP, DAND5, EFHD2, ENSG00000258851, ENSG00000214796, JMJD1C-AS1, AL732314.6, ISL1, ENSG00000257065, RBM15B, MTM1, PROM1, CHCHD4, RNF213-AS1, AC015712.7, SETD9, RXRB, P3H2-AS1, ENSG00000276690, EEF1G, NELFCD,
STAC3, AL161729.1, ZNF579, AC079790.1, AL031985.3, ENSG00000234261, SLC35E4, RBM22, ADORA3, ENSG00000228667, HM13-AS1, ARL4A, RBM11, MIR4530, CACNG5, RNASEH2B, PLAU, ENSG00000273299, NOC4L, RANBP3-DT, LMOD1, C5orf47, ZFP69, RAPGEF4, PCDH8,
LINC02434, CFAP69P1, IFI30, PINX1, DLGAP1, AKT1S1, NADK, MT-ND4L, NOAZFP, TAF9B, SMIM24, MAP3K5-AS1, PLEKHM3, SHC4, TMEM108, WDR11-DT, ERCC5, TVP23C-CDRT4, ENSG00000249141, AC024451.4, AC012615.5, FNIP1, SHQ1, AC007656.2, LOC105377543,
SLCO5A1, LUC7L, EEF1A2, ZNF300, TRGJ1, TMED4, RSBN1L, ARHGEF26-AS1, ENOX2, MICOS13, ENSG00000253133, SKOR1-AS1, AC126407.1, SPATS1, PCBP3, SPATA31G1, SRSF3, ENSG00000231304, C2CD4C, ENSG00000225975, LARP4, DOCK2, NEDD4, OXNAD1, RASL10A,
GRM3, MOGS, VTRNA2-2P, ENSG00000281311, TMED9, ARL15, SMIM29, AL683887.1, BRAP, INSM2, ATP2A3, MIR3193, EDC3, USF2, ZNF25, ENSG00000261604, WDR38, TNNI3, FMC1-LUC7L2, CRIP1, MT1E, HPS3, LOC101928994, AP000769.2, ENSG00000268758,
IFITM1, BMERB1, AL590822.1, FKBP8, SP3, RNA5SP41, AL359091.5, TMEM184B-AS1, ENSG00000238755, MYL5, SIX2, ENSG00000224086, UBR5, WDR13, ACSM4, ENSG00000273677, FAM234B, PDSS2, HSPA6, TMEM167A, PAXIP1, CDC20-DT, A2ML1, RN7SL225P, APLF,
MAGI1-IT1, SLC9A7, TCF7L1, LINC02199, PPP2CA, EPC1, STPG4, ENSG00000273269, AC008897.3, AGBL4-AS1, VWA8, LTBP3, BTN2A1, LINC02851, TMA7B, AC026202.2, FAM86C2P, SCAF1, PLSCR2, UBL5, RNY3P11, GNB3, DNAAF3-AS1, NQO2-AS1, ROR2,
PGBD4, AC015574.1, RNVU1-22, CCDC57, TRMT112, ENSG00000260184, INTS1, PDCL, COQ10A, CARNMT1, ENSG00000257303, ENSG00000230980, NTHL1, PPP1R14B, EPS8L2, RNU2-6P, MIR106AHG, ENSG00000255552, CAP1, ACKR3, ENSG00000249898, ENSG00000224331, CNBD2, GPR108, TCTN3,
LOC101927344, ENSG00000231566, TRAF1, ILF3-DT, PRCC, LLGL1, SLC12A2, XKR5, CYB5R5, ENSG00000276496, ZFHX4, RN7SL89P, SELENOI, BCKDHA, CCL4L2, ENSG00000226636, NCAPD3, SLC22A4, AP5S1, IFNGR2, ST3GAL1, EIF3G, SGO2, LINC01679, KCNJ5-AS1,
ENSG00000275198, CDIPTOSP, GAS1, ENSG00000231909, RHBDL2, NR1H2, ENSG00000214347, RNU6-563P, ENSG00000249572, HIBCH, LRCOL1, WT1, PDK3, DENND2A, AC067751.1, DPY19L3-DT, MIA2-AS1, KRT8P12, SMARCD1, HLA-DRB5, SCRIB, DNAH2, PLEKHA2, ENSG00000267827, MICU1,
RNU6-430P, AKT2, GPR180, RN7SL1, ENSG00000281741, AL160411.1, ASAP2, MTRFR, AC084398.2, ATXN2L, CCNY, ENSG00000234174, MZT2B, EP400, PTGES3L, LIPE, RXFP4, EIF2AK4, CCDC59, SF3B1, TUBB2A, ERO1A, PRIMPOL, AGPAT5, MIR3914-1,
SKP1, ARRDC2, LINC02982, CNTROB, ENSG00000254607, ENSG00000205464, UBXN10-AS1, ENSG00000236255, PIK3CD-AS2, ENSG00000233547, SLC16A13, NDRG2, H2BC3, CYFIP2, ENSG00000225173, USP7, LILRB2, MTA3, SLC4A9, MIR587, COA7, ATP5MG, AFG2B, ACTN2, GREB1L,
OSER1-DT, SEC14L1, AL133240.1, LOC107985020, DMP1-AS1, ZNF749, PAQR4, SLC2A4RG, AGAP2-AS1, CBX1, TOP6BL, MRPL58, ENSG00000249679, NPTN, MED7, AC005537.1, PREPL, AC130343.2, HERC1, AL139246.5, FUS, DYNLRB2, RPS27, LSM4, MADD-AS1,
MSS51, FOXF2, KRABD2, ENSG00000248949, HRAS, BAG1, RN7SL600P, MFGE8, MRGBP, ARPC4, CSNK1D, DNAJC28, NT5M, RNF103, ENSG00000255835, MIPOL1, ENSG00000227790, TDP2, KIF3C, LRP3, ZBTB40, CREBL2, MIAT, QRICH1, RCC1,
SOWAHA, PNMA1, TRAPPC13, ENSG00000270084, INO80B, A2M, ENSG00000269961, STRADB, AL512380.2, JMJD6, NCF4-AS1, ENSG00000275161, GPR3, SNORD10, TSC1, RNVU1-21, H2BC12, ENSG00000233047, DPH6-DT, LINC01603, MIR4645, FAM111B, CD109-AS1, DUSP4, CCER2,
FUBP1, AC079385.2, IMMP2L, ULK4, POU6F2, IL33R, H6PD, ENSG00000281182, UBE2V1P4, NANS, RNA5SP333, HK1, ENSG00000179899, MBD1, TTI2, TONSL, PGK1, SH3PXD2A-AS1, PDIA4, SEC22B, MIR3659HG, NGFR, EBPL, TK1, TMEM43,
LRRC8C, CYTOR, ACY1, AZGP1P1, MTND4P15, RPS4X, ENSG00000224758, LYRM2, AC147651.3, FBXO3, PCGF3-AS1, DNAAF5, SATB2-AS1, RGMB-AS1, TNRC6C-AS1, PPIL4, NPRL2, RNA5SP219, BUB1B, GNPTAB, COL4A2-AS1, CAV1, C2CD4D, AC007036.1, SNX2,
HTR3A, FDXACB1, OR5BQ1P, TLN2, ATP11A, BICC1, ZNF844, PIN4, FOSL1, RNPEP, POGK, ENSG00000278708, NPTX2, SNAPC1, AC034102.6, DEXI, GRAP2, CTNNA3, TM4SF19-AS1, ALG6, XYLB, ENSG00000256098, TMA16, AC110285.5, ADCY6,
SIGLEC5, ENSG00000255992, SP140L, ENSG00000260249, KCND1, GLIS3, ENSG00000271680, MIR1249, ENSG00000278736, CLIP4, ENSG00000251744, IFT54, CMTM3, BACC1, AC015911.2, RNPEPL1, SLC37A1, CLCA4-AS1, ALDH1B1, ENSG00000271200, PLGRKT, MORN4, CHI3L2, ZSCAN18, ELAC1,
CMTR2, CHD3, ENSG00000279764, AC133919.2, MIP, ZNF37BP, RN7SL832P, RTBDN-AS1, ENSG00000256350, NFATC2, CCDC82, NRCAM, BMPR2, AC010834.3, SNORD58B, RBBP9, EIF4ENIF1, KCNC2, CCL2, RAPGEFL1, AP002892.2, LOC101927018, UBE2I-AS1, JADE3, DNTTIP1,
ENSG00000203546, MITF, ENSG00000265460, ENDOU, SLC38A6, CASC3, RPL23A, EIF3I, BCL2L1, UIMC1, RGS9, ZNRF1, VPS4B, SLC12A5, LINC00427, FAM86JP, MSN, CILP2, UPP2, ENSG00000257129, BCAT2, CWC27, ENSG00000262097, MRPS16, TGIF2,
ANP32E, ENSG00000267179, BLZF1, RASGEF1C, RPL32P3, TRIO, ATAD1, MACROH2A2, MIR3153, EVI5, LINC02226, ELOVL2-AS1, TTC12-DT, S100A4, RHPN1, CHUK, ZNF264, MPC2, FIS1, SV2A, AC002470.1, RYK, DPY19L4, EMID1, KANSL1-AS1,
FARSA, ENSG00000213786, LINC02331, SLC66A2, LRRK1, COL6A6, RAD23A, MYL12A, LOC107984851, ENSG00000178636, DMGDH, APOBEC3C, MOB1B, LSM10, SMPDL3B, ENSG00000266904, CREBBP, TOLLIP-DT, KIAA0040, ENSG00000258033, LCN8, LOC283299, HAS2-AS1, ECEL1, REXO4,
FGFR1, ZNF385A, MTOR, SOX21-AS1, NOP9, GKAP1, SLC35D2, ZNF695, ENSG00000230337, LINC01255, PLK3, MUC12, KIFAP3, C2CD2, C21orf91, GEMIN5, CYB5B, LOC100419762, LOC124904478, NPHP3-AS1, CROCC, DNPEP, ENSG00000274020, RTTN, PTPN11,
CEPT1, POLR1E, MPZL2, ENSG00000277830, MYO7B, ALLC, SPC25, PNRC2, NDUFB2-AS1, TBX6, MGMT, CD19, SNX25, UCHL1, HP1BP3, BHLHE41, AL390195.1, CBLL1-AS1, PEAK1, THAP12P8, OC90, ENSG00000177822, TOPBP1, TMEM94, E2F4,
ZNF775-AS1, THY1, TFPI2, RTL10, B3GNT8, HOXB13, NCOR1, DPP4, ENSG00000250346, LINC02608, PRF1, LOC100420990, SEC23A-AS1, TM2D2, SPESP1, LOC102723701, DDRGK1, MIR4642, SNRPA1-DT, CARMIL3, ERCC8, STK11IP, TTC1, H3P30, TYRO3,
NOMO3, TUBB6, MIR3945, NEDD1, GYG1, WDCP, AC009097.4, SPATA13, PGLS, LOC100287808, ARV1, SLC35E3, PDE11A, B2M, TRBV29-1, ENSG00000275645, LILRA4, RBM33-DT, TNFAIP6, PRND, NKX6-1, UBL4A, TTR, CTR9, ENSG00000227175,
CHCHD2, HAND2-AS1, ALG14, SLC26A11, DRC2, RNASE2, CNTN6, STT3A-AS1, RASSF1, APOL1, LCTL, CA11, ENSG00000214646, ENSG00000233639, MYO7A, NEURL3, OMA1, LOC100419318, ENSG00000177337, LDHA, TAX1BP1-AS1, UBFD1, ENSG00000283142, LINC02987, PLEK,
ENSG00000198106, LOC100130731, MAG, AC090912.1, NAP1L4P3, CLTC, H3P34, DLGAP4, SYT12, RBM26-AS1, ZFAND2A, CHERP, FN1, NT5DC2, CAMK4, DENND4C, ENSG00000229421, KRTAP3-2, ENOPH1, ENSG00000279781, PATZ1, USPL1, ING4, DMPK, RECQL,
TPCN1, POLR3C, H2AC17, TMEM79, SCIRT, SEC61G-DT, ARHGAP4, ACHE, LOC102723834, SPRYD7, LINC02259, ATP2B2-IT1, EPC2, PCNX2, KCNK9, KATNIP, EMX1, PROS1, APOA1, DENND6A-DT, ESYT1, AIRIM, MIA2, EIF5, GINS3,
ENSG00000274934, PANO1, AC006116.9, KCNH1, RNMT, MIR4487, GULP1, IL40, PANX2, ENSG00000182257, ENSG00000246560, MMAB, KPNA6, FCN1, RTEL1, KRT19, EME2, ENSG00000217746, PAK2, PHRF1, AC022007.1, SEC11C, ENSG00000260657, SACK1E, RPL26P5,
WDR86-AS1, ANKRD40CL, ENSG00000233255, REPIN1, ZNF568, ZGLP1, ZNF169, MTRF1, GABARAP, KDM5C, HSPB1, ENSG00000241383, ENSG00000260992, CSPG4, ANGEL2, HOXA11, RNU2-4P, PHLDB2, FAM120A, PAK1IP1, SPEF2, EFCAB14-AS1, YTHDF2, ENSG00000253377, SLC24A5,
IMPACT, ANKRD28, PEPD, ENSG00000225640, SMC1A, CNEP1R1, LRRIQ3, AP5B1, COL18A1, GPC2, RNU6-841P, CTBS, SZT2, AXL, NDUFV2-AS1, SEMA3F, AL353770.4, MORC2, PRH1, KRT15, GTF3C2, METTL15, ZNF649, RNF20, MIR7155,
ENSG00000255400, B4GALT4, ENSG00000227438, FPGT-TNNI3K, MX2, RALB, HLA-DRB1, MAPK11, AZGP1, ENSG00000258539, MSL1, ANKRD12, BAZ1B, EEF1AKMT3, AC018766.1, PPP1R3F, ZFHX3-AS1, CERS6, ANKRD24, BDNF, POC1B-GALNT4, AP005137.2, AL691482.3, VAMP4, DBX2,
CCDC160, ZNF818P, ZNF185, ENSG00000253242, PRKCD, MIR548AC, CIMIP6, PSMA7, RPS17P10, LINC01978, STK36, ENSG00000267147, AL137798.1, CTSZ, ORAI3, ZNF765, DYNLT4, ATF1, CDR2-DT, ENSG00000244627, UPK3B, RMND5B, ENSG00000257137, BRI3BP, HIF1A-AS3,
ENSG00000238143, BRWD1, BLOC1S1, FYRD1, RBAK, DCUN1D2, AC016027.1, NFYA, RNF122, COL20A1, ANKRD19P, COLCA1, ITGB2, DCUN1D3, ENSG00000278863, ENSG00000254190, KBTBD8, RAD54L, TRIM11, RNA5SP334, TAF10, DNAJC30, AL161729.2, ENSG00000254428, UGCG,
ZNF454, EXTL1, PIRAT1, PIGBOS1, PGM1, IFT38, WASHC2C, LINC02579, RNU7-111P, SLC37A4, TMEM101, LETMD1, AL136301.1, TAX1BP3, LOC105375977, ENSG00000255144, SUV39H2, LOC100420680, LSM5, ENSG00000248668, NDUFAF6, TREML2, ENSG00000233730, ZRANB2-DT, AK6,
RPS2P3, SDHC, HNRNPH2, MIR5689HG, OBI1, ISCU, C11orf71, SCAT1, RUMY2, MRTO4, ENSG00000280607, ZNF684, AC104123.1, ATXN2-AS, GOLM1, GMDS, ENSG00000228242, DOCK6, ENSG00000252284, A1BG-AS1, SAP130, ENSG00000248571, LOC101928450, MAPT-IT1, ENSG00000271888,
PEF1, ZNF862, PRKG2-AS1, ENSG00000224427, MED4, ENSG00000258466, RNU6-169P, AP1M2, ENSG00000182912, CCNH, AL360182.2, NIPBL, RNU6-112P, SRSF6, ENSG00000230243, MRPS9-AS2, RCAN3, ENSG00000268849, AC245452.5, SLC25A16, ENSG00000248278, DNAJC22, HSPA8P15, TICAM2, ENSG00000248846
